Organism: Homo sapiens
Source: Gene Ontology annotations
Aspect: cellular component
Evidence codes: IDA direct assay; IEA electronic annotation; IPI physical interaction

Genes annotated directly (2):
- BAX (BCL2 associated X, apoptosis regulator): part of, IDA PMID:16113678
- BAK1 (BCL2 antagonist/killer 1): part of, IDA PMID:10950869; IDA PMID:17024184; IDA PMID:23028632; IPI PMID:32929280; 1 more

GO term: BAK complex
An oligomeric protein complex consisting of BAK, a member of the Bcl-2 family of anti- and proapoptotic regulators.
Identifier: GO:0097145
Parent terms: is a Bcl-2 family protein complex
